Gene set: TG(22:2(13Z,16Z)/22:2(13Z,16Z)/20:4(8Z,11Z,14Z,17Z))
Species: Homo sapiens
Database: Harmonizome dataset HMDB Metabolites of Enzymes
Link: http://www.hmdb.ca/metabolites/HMDB54546
Set type: metabolite
Association: protein-metabolite associations by manual literature curation
Measurement: association by literature curation

Genes (34):
APOA1 APOA4 APOA5 APOB APOC3 APOE CD36 CEL CES1 CETP CPT1A CPT1B CPT2 DGAT1 DGAT2 LIPA LIPC LIPE LIPF LIPG LPL MGLL MOGAT1 MOGAT2 MOGAT3
MTTP P4HB PLB1 PNLIP PNLIPRP1 PNLIPRP2 PNPLA3 PNPLA4 SLC27A1
